Organism: Homo sapiens
Source: GenCC gene-disease validity submissions

Genes (1):
- C4B (complement C4B (Chido/Rodgers blood group)): strong (autosomal recessive, Labcorp Genetics (formerly Invitae)) PMID:10092831 PMID:12133986

Shown not to apply (1):
- C4B : no known disease relationship (autosomal recessive, Ambry Genetics)

Disease: complement component 4b deficiency
Identifier: MONDO:0013720
